microRNA set: sialylation (GO:0097503)
Species: Homo sapiens
Database: miEAA, GO Annotations indirect mature

microRNAs (84):
hsa-miR-122-5p, hsa-miR-1248, hsa-miR-125a-3p, hsa-miR-1267, hsa-miR-1281, hsa-miR-1304-3p, hsa-miR-1307-3p, hsa-miR-143-5p, hsa-miR-146a-5p, hsa-miR-146b-5p, hsa-miR-1470, hsa-miR-15b-3p, hsa-miR-181b-5p, hsa-miR-181d-5p, hsa-miR-185-5p, hsa-miR-18a-3p, hsa-miR-204-5p, hsa-miR-21-5p, hsa-miR-218-5p, hsa-miR-3135b, hsa-miR-324-3p, hsa-miR-335-5p, hsa-miR-3529-3p, hsa-miR-3650, hsa-miR-3652,
hsa-miR-3664-5p, hsa-miR-367-5p, hsa-miR-3685, hsa-miR-384, hsa-miR-3925-5p, hsa-miR-4284, hsa-miR-4306, hsa-miR-4423-5p, hsa-miR-4430, hsa-miR-4446-5p, hsa-miR-451b, hsa-miR-4638-5p, hsa-miR-4639-3p, hsa-miR-4644, hsa-miR-4667-3p, hsa-miR-4701-5p, hsa-miR-4755-5p, hsa-miR-4772-3p, hsa-miR-484, hsa-miR-492, hsa-miR-5006-3p, hsa-miR-5009-3p, hsa-miR-504-3p, hsa-miR-5192, hsa-miR-5193,
hsa-miR-526b-5p, hsa-miR-548a-3p, hsa-miR-548ae-3p, hsa-miR-548ah-3p, hsa-miR-548aj-3p, hsa-miR-548am-3p, hsa-miR-548aq-3p, hsa-miR-548ar-3p, hsa-miR-548az-3p, hsa-miR-548e-3p, hsa-miR-548f-3p, hsa-miR-548j-3p, hsa-miR-548x-3p, hsa-miR-552-3p, hsa-miR-5693, hsa-miR-5698, hsa-miR-615-3p, hsa-miR-627-5p, hsa-miR-642a-5p, hsa-miR-6499-3p, hsa-miR-6501-5p, hsa-miR-6741-3p, hsa-miR-6791-3p, hsa-miR-6794-3p, hsa-miR-6823-5p,
hsa-miR-6829-3p, hsa-miR-6890-3p, hsa-miR-7153-5p, hsa-miR-744-3p, hsa-miR-760, hsa-miR-8081, hsa-miR-891a-3p, hsa-miR-924, hsa-miR-937-5p
